Organism: Homo sapiens
Source: Harmonizome dataset DGIdb Drug Targets 2026
Set type: drug
Association: protein-drug associations by data aggregation and curation
Measurement: association by data aggregation

Genes (7):
- KEAP1 (kelch like ECH associated protein 1)
- STAT3 (signal transducer and activator of transcription 3)
- IKBKB (inhibitor of nuclear factor kappa B kinase subunit beta)
- AKT1 (AKT serine/threonine kinase 1)
- PPARG (peroxisome proliferator activated receptor gamma)
- NFE2L2 (NFE2 like bZIP transcription factor 2)
- AR (androgen receptor)

Set: BARDOXOLONE METHYL
Link: https://dgidb.org/results?searchType=drug&searchTerms=BARDOXOLONE METHYL
